adiponectin-activated signaling pathway
Sus scrofa, Gene Ontology annotations

The series of molecular signals initiated by adiponectin binding to its receptor on the surface of a cell, and ending with the regulation of a downstream cellular process, e.g. transcription.

Identifier: GO:0033211
Synonyms: adiponectin-mediated signalling pathway
Parent terms: is a hormone-mediated signaling pathway; is a cytokine-mediated signaling pathway
Aspect: biological process
Evidence codes: IBA biological aspect of ancestor; IEA electronic annotation

Genes annotated directly (3):
- ADIPOQ (adiponectin, C1Q and collagen domain containing): involved in, IEA
- ADIPOR1 (adiponectin receptor 1): involved in, IBA; IEA
- PRKAA2 (protein kinase AMP-activated catalytic subunit alpha 2): involved in, IEA
